Organism: Homo sapiens
Source: miEAA, NPInter precursor

microRNAs (2):
- hsa-mir-206
- hsa-mir-107

microRNA set: SMYD4
